# YY1 (YY1 transcription factor)

Organism: Homo sapiens
Source: ChEA3 tissue library, pancreas
Content: genes co-expressed with the factor in samples of this tissue

Co-expressed genes (300):
HNRNPUL1, SOWAHC, YTHDF1, CNOT6, ZNF311, ARF6, TENT4A, CSNK2A2, FMR1, HNRNPD, KHSRP, ZNF629, ADNP, CCNK, B4GALT1, PPP1R3D, FASN, GATAD2A, HNRNPUL2, ZNF628, TLNRD1, TSC22D2, MTMR1, PALS1, TAF4,
SIX4, RP11-756P10.3, RCOR1, YAP1, TLE3, PATL1, WDR26, SKI, KHDRBS1, FANCD2, GJD3, RPRD1B, ELOVL6, CDIN1, FOXK2, MOSMO, PHLDA1, STAU1, WDHD1, CHERP, SVIL2P, WNT3, PALB2, DLX6, WIZ,
TSSK4, SETD1A, STK35, RP11-603B24.2, CAMSAP2, KMT5A, SUPT16H, IRS1, PANX2, MSL1, CHMP4B, SENP2, TIAL1, MON1B, BAG4, MYC, BCL10, RP11-355O1.7, OSBPL11, TTLL5, RAD51AP1P1, TCFL5, SHLD2P1, AEBP2, POM121C,
RAP2C, NKX3-1, TFAP2C, C16orf54, RPL4P1, MAML1, ELF4, PRR11, NPM1P39, RCC2, YWHAQP7, AC015688.3, SAP130, AC006014.7, RP4-775C13.1, AC013470.6, LBR, ACTG1P21, NT5C3AP1, FOXB1, MSX1, FGF18, SPIN4, SLC1A5, NACC1,
CHAMP1, HNRNPA1P47, PTBP1, RP11-28P17.3, MYOF, IMPDH1P6, MSL3B, PRRC2A, ADRB1, HSP90AB3P, RP11-309P22.1, RP11-548N1.1, TSPY5P, RP11-129B9.1, TPT1P12, AMIGO2, RP11-792A8.3, RPGRIP1, SDC3, NPM1P11, ZBTB12, PSMD3, RAD52, PRPS1P2, AC108039.1,
PROSER1, RP11-472B18.1, MTND4P13, IFNL3P1, RP13-383K5.4, RPS5P7, CT55, SERTAD2, DONSON, RPL6P21, PSG2, ELAVL3, FARSBP1, MTATP8P2, HMGA1, AC025263.3, CIBAR1P1, TRIM36, PSMC1P3, OR7E148P, RP6-159A1.2, CTD-2299E8.1, CREBBP, RP11-364M6.1, RP11-307L3.2,
CYCSP35, LMNB1, RP11-466F5.9, AK6P2, UBE2HP1, RP1-292B18.1, PPP1R12BP1, RP5-964H19.2, RP3-455H14.1, SCUBE1, RP11-1217F2.22, CDY7P, RP11-534I8.1, TPM4P1, SEC63P2, PPARG, OFD1P17, RP11-266E8.2, RP11-480O10.2, SMARCD2, GNAQP1, RPS3AP5, PITX1, PDGFA, SRGAP2B,
VN1R8P, DCBLD2, BRD7P1, LARP1BP1, GBP1P1, RP11-638L3.4, ZNF736P11Y, RPL7AP69, PPM1N, OR7E55P, RP11-382J24.2, CACNG6, RP11-159K7.1, RP11-329N22.2, FIGN, PRAMEF17, RPL23AP19, GPR85, KRTAP5-4, MTHFD2P1, CELF5, AC004386.4, ARIH1, OTUD4P1, RPS3AP46,
RP11-516A11.1, HTATSF1P1, PMS2P5, HMGN1P14, ZDHHC5, CTD-2062F14.2, FGF8, SDAD1P2, RP11-66N5.2, EMX2, RPS20P35, DEK, SERBP1P1, ARHGAP23, CDC42SE1, HMGB3P5, ZBTB2, CD47, RP11-494M8.1, MYOG, RP5-928E24.4, VEZF1P1, LMNB2, SLC25A48, PPP1R2B,
RBM43, RP11-350G24.2, EEF2, GCM1, AC091493.1, LMO3, RP11-532L16.1, FBXO28, HRC, TOP2A, RP11-703I16.3, EYA1, CTD-3233P19.8, CTD-2538A21.1, OR7E21P, MASTL, ADSS2, CTH, RP11-628J14.1, NR2F2, LARP4B, OR8B5P, RPL22P18, MARK2P8, RP11-43P5.1,
RP11-113I24.1, AC008686.1, RP11-883G10.1, TESMIN, DNAJB5P1, RP11-342F17.2, OR7E35P, SLC7A5P1, AC019097.7, EEF1GP3, ZNF66, RP11-420K14.1, RP11-383G6.4, MTND1P14, DASS-23B5.1, LSM14B, CTAGE12P, RPL23AP48, RP11-531F16.3, RP11-93O17.2, RP11-104C4.6, ZNF72BP, NDUFB4P2, RPS2P45, SLC35G3,
GID8, OR2H2, RPL7P36, DCUN1D3, RP4-791C19.1, RP11-462L8.2, HNRNPA3, AC073264.10, AC090453.1, GLDN, OPRK1, RANBP9, MTND2P40, UBE2NL, CBX4, CD3G, RALY, GRM3, HNRNPAB, ACTG1, AC017078.1, ZNF705EP, USF1, GIT1, WIF1
